CD82
Homo sapiens, miEAA, NPInter mature

microRNAs (5):
hsa-miR-134-5p, hsa-miR-197-3p, hsa-miR-3118, hsa-miR-382-5p, hsa-miR-7-2-3p
